Organism: Homo sapiens
Source: Harmonizome dataset TISSUES Text-mining Tissue Protein Expression Evidence Scores
Set type: tissue
Association: protein-tissue associations from automated text-mining of biomedical literature
Measurement: association by text-mining

Genes (240):
WT1, LATS1, EVI5, CITED1, SIX2, IGF2, MSX1, SHH, PAX2, ORC4, PAX7, FGF1, SALL4, TNC, PCDHG@, CTNNB1, FGF8, EYA1, HOXC12, ZP2, NCAM1, WNT5B, SIX1, PRRX1, HOXA11,
FN1, HOXC13, FZD2, HOXA13, CACNA1E, RARS1, EVX2, SSX2B, CD24, ENO2, SPRY4, MCM7, TMEFF1, WNT1, SOX9, GPR39, SP9, WNT7A, ACVR2B, HOXD11, PCDHGA10, TSPAN3, FGFR1, MIR215, MCM2,
NNAT, NOG, OSR1, F8A2, F8A1, PAX1, FZD7, SRP72, PIWIL1, SMG1, BMP2, WNT3A, GDNF, PDE4DIP, ALX1, CDH11, CCN3, B3GAT1, DACT2, BMPR1B, MNX1, SALL2, NPTX1, FGF10, DPPA2,
BMP4, NCCRP1, SALL1, TP53, UNC119, FLI1, MYF5, TBX2, HOXC10, BARX2, ALDH1A2, POU6F2, ETV4, TESK1, KRT8, RPL11, KRT7, PDGFRB, HOXC11, SEC63, GLIPR1, LRP1B, DUSP6, WNT10A, NCOA6,
BMP7, WNT7B, EWSR1, IGFBP2, PNMT, MPEG1, MTA2, EMX2, DBX1, RRAD, LMX1B, DACT1, DLK1, CRABP2, POPDC1, HOXD12, GDF5, ALPG, ALPL, TBX5, ALPP, CD59, FGFR2, HOXD9, WNT11,
STRA6, NES, PTCH1, PCNA, NEGR1, CILK1, RARG, PDGFA, MCM5, SPON1, VIM, FOXI1, PIWIL2, TF, DKK1, CD99, CHRD, SYP, NASP, FOXG1, PTPRC, PLS3, HOXA9, MECOM, CR1,
CIRBP, SS18, KLF10, EMILIN1, MIR192, AMACR, CD9, POTEI, ADH7, ZIC3, ACT, SLC4A3, POTEF, ATAD3A, MCM3, CDH1, MMP1, SLC4A1, HOXC6, EGR4, MYOD1, F8, NCOA3, KLF4, LHX1,
KRT81, DNMT3A, KRT18, ANKK1, SMARCA4, TWIST2, CTSA, TAC3, SKI, CDO1, CDKN1C, LEF1, BCL2L1, PROM1, CHGA, WNT5A, MSX2, HPX, DSP, MMP9, MB, SPRY2, DLX3, HDGF, PRDM2,
MYOG, LMX1A, HSPD1, MIB1, NOTUM, METTL13, LIX1, TAC1, ZFPM2, NTRK2, ACTG2, CD34, HBA1, CNTLN, SOX2, WNT3, HBA2, EGR1, ADH4, KRT86, S100A10, REEP5, IGF1R, C19orf48P, ATRX,
H4C11, H4C15, H4C5, H4C8, H4C9, H4C12, H4C4, H4C6, H4C1, H4C2, H4C3, H4C14, H4C13, H4C16, PAX3

Gene set: blastema
A group of cells that give rise to a new individual, in asexual reproduction, or to an organ or part, in either normal development or in regeneration. (BRENDA Tissue and Enzyme Source Ontology, BTO_0001638)
